# SMYD5

Organism: Homo sapiens
Source: miEAA, miRTarBase mature

microRNAs (23):
hsa-miR-6877-5p hsa-miR-4271 hsa-miR-3179 hsa-miR-3936 hsa-miR-3151-5p hsa-miR-1227-5p hsa-miR-6782-5p hsa-miR-7515 hsa-miR-496 hsa-miR-7109-3p hsa-miR-764 hsa-miR-6762-5p hsa-miR-6845-5p hsa-miR-125a-3p hsa-miR-6781-5p hsa-miR-4725-3p hsa-miR-128-1-5p hsa-miR-6864-5p hsa-miR-3934-5p hsa-miR-6783-5p hsa-miR-6780b-5p hsa-miR-128-2-5p hsa-miR-125b-5p
